# Endothelial cell, Vessel

Organism: Mus musculus
Source: CellMarker 2.0
Tissue: Vessel
Condition: normal

Marker genes (2):
- Apelin: experiment (PMID 32921258)
- Fabp4 (fatty acid binding protein 4, adipocyte): experiment (PMID 32921258)

Cell Ontology: CL:0000115
Papers: Sox17 Controls Emergence and Remodeling of Nestin-Expressing Coronary Vessels. Circulation research 2020 (PMID 32921258)
